# endocytosis

Organism: Candidozyma auris
Source: Gene Ontology annotations
Aspect: biological process
Evidence codes: IEA electronic annotation

A cellular process in which cells take up external materials or membrane constituents by the invagination of a part of the plasma membrane to form a new membrane-bounded vesicle.

Genes annotated directly: acts upstream of or within, IEA (10):
B9J08_000561 B9J08_001432 B9J08_002998 B9J08_003340 B9J08_003480 B9J08_003947 B9J08_004653 B9J08_004674 B9J08_004948 CJI97_003374

Further genes annotated to more specific terms (8):
B9J08_002895 B9J08_004411 B9J08_000184 B9J08_001237 B9J08_003147 B9J08_003427 B9J08_002206 B9J08_002838

Identifier: GO:0006897
Synonyms: endocytic import into cell; vesicle endocytosis
Parent terms: is a import into cell
Child terms with annotated genes: receptor-mediated endocytosis (7); endocytosis, site selection (1)
